PD065565
Homo sapiens, Probes & Drugs

Targets (5):
- ACHE (acetylcholinesterase (Yt blood group)): biochemical pActivity 5.13
- BCHE (butyrylcholinesterase): biochemical pActivity 4.72
- MAP4K1 (mitogen-activated protein kinase kinase kinase kinase 1): biochemical pActivity 8.33
- MAP4K3 (mitogen-activated protein kinase kinase kinase kinase 3): biochemical pActivity 6.54
- NOX1 (NADPH oxidase 1): cellular pActivity 6.6
